# glutamyl-tRNA aminoacylation

Organism: Canis lupus familiaris
Source: Gene Ontology annotations
Aspect: biological process
Evidence codes: IBA biological aspect of ancestor; IEA electronic annotation

The process of coupling glutamate to glutamyl-tRNA, catalyzed by glutamyl-tRNA synthetase. The glutamyl-tRNA synthetase is a class-I synthetase. The activated amino acid is transferred to the 2'-OH group of a glutamic acid-accetping tRNA. The 2'-O-aminoacyl-tRNA will ultimately migrate to the 3' position via transesterification.

Genes annotated directly (2):
- EPRS1 (glutamyl-prolyl-tRNA synthetase 1): involved in, IEA
- EARS2 (glutamyl-tRNA synthetase 2, mitochondrial): involved in, IEA; IBA

Identifier: GO:0006424
Parent terms: is a tRNA aminoacylation for protein translation
